Organism: Homo sapiens
Source: ChEA3 tissue library, osteoblast
Content: genes co-expressed with the factor in samples of this tissue

Co-expressed genes (300):
PPP1R14A, COL4A1, PTPRJ, SLFNL1, SLMAP, CCDC81, KLHL5, FILIP1L, PLEKHG2, TGFB2, COL4A2, NEXN, LIMS2, FRMD4A, LMOD1, NREP, UACA, ITGA1, LGMN, TINAGL1, TNFAIP1, IFFO2, THSD7B, LRRC7, STK38L,
PCDH1, PCDH7, MCU, RHOJ, ACTG2, CCDC110, TRAF5, POSTN, MICAL1, TPM2, GPR17, ITGB1BP2, CCDC50, ARHGEF7, SEPTIN5, PALLD, GCNT4, STAT4, FBLIM1, PRAG1, NTN4, GJA4, ENDOD1, BMP1, VCL,
ADGRF5, CERKL, CCDC190, DMD, ACTA2, SEPTIN8, PCDH10, MAP3K1, INPP5A, JPH2, CAV2, AL590762.7, ATP7B, CSRP2, RARB, PLPPR4, KCTD20, SELENOW, SCN9A, ST7, RNF141, HRC, PHTF2, ABCB1, PDLIM7,
ADAMTS12, IGFBP7, NPTN, FAR2, LAMA5, FERMT2, ITGA4, NACC2, LASP1, C5orf24, AFF3, B3GNT2, PRKAB2, MYL9, SMARCA1, COL19A1, TRPC4, AVEN, MYO7B, SSH1, TAX1BP1, MYOM1, CTPS1, CNTN5, RABGGTB,
SUSD1, TDG, GJA5, ZNF561, LDB3, OSBPL9, RAP1GDS1, KLHL30, KIAA1755, PEAR1, MAP7D3, SYT16, PDLIM5, PPP3CC, GAPDHP45, CDH6, MPP7, CICP2, WDR44, FBXL22, FARP1, RASGRP1, L3HYPDH, SCHIP1, TRIM62,
ADAM23, GPR21, HSPB8, NR2F2, ACTN1, AC005776.1, C1orf198, FOXC2, CAP2, TRIM37, AC009518.2, RPL21P3, RP1-186E20.1, MSRB3, RP11-561B11.2, OXTR, STIP1P3, SLC25A4, GARRE1, ADAM9, MCAM, PGR, HNRNPCP6, ITIH3, RP11-700P18.2,
NUAK1, CARM1LP, BEND7P1, SLC7A6, CTD-3214H19.12, ROGDI, KMT5B, RNF207, CNTNAP3B, PGAM1P5, POGLUT1, GDPD2, RP11-87C12.2, ATP8B1, TES, EPPK1, TEAD3, REEP3, IRAG2, DUSP8, TARS3, STK38, ARSH, OXSR1, CNN1,
B3GALT2, EOGT, RIC1, INHBA, ZFHX2, SLC16A6P1, TMEM165, REXO2, ZNF154, NEU3, RABGAP1, PDGFA, IFNGR2, C5orf46, UQCRBP3, CPEB2, RPL13AP7, PPT2, ZNF354A, AC007562.1, MOB3B, CACNA1H, EFHD1, LASP1NB, LPP,
PDHB, FAM91A1, AADAC, SLC16A14, AC098614.3, PPP1R15B, DACH2, CBS, SAMD14, ZNF550, SMURF1, DEGS1, NCKAP5, SLC24A3, RNF121, LIG4, SLC37A3, ADGRL1, PTK2, PRKAA1, TRAF6, TUFT1, TMEM217, OVCH2, ANOS1,
INPP5F, CASZ1, RP11-963H1.1, MSNP1, TP53BP2, NRXN3, TFG, ERLEC1, ASAP1, DAAM1, OLFML2B, STX12, NPAS4, LL0XNC01-39B3.1, ATP2C1, UBE2E2, ARHGEF17, FHL1, TPM1, CEACAM19, HIF1A, RP11-340E6.1, INHA, RP11-574K11.27, IRAG1,
LRRC32, SS18, KLHL38, PRKACB, ITGAV, RAB6B, SHTN1, AKIRIN1, RP11-456N14.6, PGGHG, RP11-7F17.1, AP000619.5, PCSK7, KRT18P29, ASPDH, GFPT1, LYSMD3, RAB18, RPL23AP2, SS18L1, CNTNAP3, ADCY10P1, KIF5B, KCNMB1, RNF19A,
CALML6, UBP1, TUSC3, TRAPPC6B, SNAP23, CDC16, CDV3, PRKG1, RPL36AP10, NMD3, SPEG, RP11-748H22.1, EXD2, DLGAP4, FNBP1, DLG1, CDH8, TIAL1, SMARCD3, LYSMD4, AP1B1P2, RP11-136H13.2, RP11-185H22.1, RP11-811I15.1, RPL31P1

Transcription factor: FOXS1 (forkhead box S1)
